Organism: Nakaseomyces glabratus CBS 138
Source: Gene Ontology annotations
Aspect: molecular function
Evidence codes: IEA electronic annotation

Genes annotated directly (1):
- CAGL0H05533g: enables, IEA

GO term: molybdate ion transmembrane transporter activity
Enables the transfer of molybdate (MoO4 2-) ions from one side of a membrane to the other. Molybdate is the bivalent anion derived from molybdic acid.
Identifier: GO:0015098
Synonyms: molybdate transporter activity
Parent terms: is a transmembrane transporter activity
